Organism: Homo sapiens
Source: DisGeNET, all sources
Class: Neoplastic Process

Score below 0.1, mostly text-mined (15):
- TLR2 (toll like receptor 2)
- PDLIM7 (PDZ and LIM domain 7)
- BCL6 (BCL6 transcription repressor)
- CD86 (CD86 molecule)
- IL6 (interleukin 6)
- ITIH4 (inter-alpha-trypsin inhibitor heavy chain 4)
- ABCB1 (ATP binding cassette subfamily B member 1)
- TFRC (transferrin receptor)
- TGFB1 (transforming growth factor beta 1)
- TNF (tumor necrosis factor)
- TBC1D9 (TBC1 domain family member 9)
- CD274 (CD274 molecule)
- RTEL1 (regulator of telomere elongation helicase 1)
- AICDA (activation induced cytidine deaminase)
- LINC01194 (long independently transcribed non-coding RNA 1194)

Disease: AIDS-Related Non-Hodgkin Lymphoma
UMLS: C1332051
